Disease: MUSCULAR DYSTROPHY-DYSTROGLYCANOPATHY (CONGENITAL WITH MENTAL RETARDATION), TYPE B, 2
Species: Homo sapiens
Database: DisGeNET, all sources
UMLS: C3150416
Class: Disease or Syndrome

Score 0.3 or more (1):
- POMT2 (protein O-mannosyltransferase 2)

Score 0.1 to 0.3 (6):
FKTN, LARGE1, POMT1, B4GAT1, POMGNT1, FKRP
